Gene list: PMC3631769-srep01689-s2.xls-S18 NBS-HER2 Tss-Gene ERBB2
Species: Homo sapiens
Database: Enrichr library Rummagene kinases
Study: PMC3631769
Set type: gene sets mined from supplementary tables of open-access papers
Resource: https://rummagene.com/

Genes (911):
KIF1B AKR1C1 ESPL1 SESN2 TICRR CACNA1G NEURL3 H4C16 CALHM6 PPP1R12A CRISP3 PAPSS1 ANKRD44 SP140 IPO8 GSTM1 SNX1 PRSS8 NLRP2 MPHOSPH6 NBAS NCAPG MTHFSD MTX3 PPFIA1
LRBA SDCCAG8 FNBP1 FRMD6 ARHGEF7 COBL ALPK1 SKA1 SRPK2 IL2RG NFXL1 RFXAP IL15 DNAAF9 WIF1 GTSF1 RHOJ TFEC WRN PSG9 POLA2 S100A7P3 ZFYVE26 ZNF780A SMC2
FBXO16 TRRAP PRXL2C ELL2 CERS6 UGGT2 DNAH11 ANK3 MAST4 RPLP1 FXYD1 COG2 IFNAR2 BRD7 CGNL1 CDCA8 GRIN2B ACVR2A CCT6A HYI PHF14 OST4 SPINK8 CUL1 PDE6B
CCDC178 RAD51AP1 LYPLAL1 RBMS3 PLXNA3 HSPB6 WFDC2 SKIC3 LIN9 DELE1 LPP CDC34 STRADA FLCN ARHGAP10 DMD P2RY13 RPS6KC1 BRI3BP H2BC13 ZFHX3 GRK3 GLUD1 ITGB6 SLC9A1
ANKRD52 CD200R1L CEACAM7 PIAS2 RAPGEF6 CACHD1 TCF3 TRIM51 SHROOM1 ABCC12 MCTP2 PISD TRIM24 ARFGEF3 H4C14 RPL38 ACACA PGGHG JADE3 TRIM43 EDRF1 FCRL5 BRWD3 TANC2 TNFRSF10C
ADAMTS6 PCBP1 QKI RUNX1 DOT1L MTM1 UPK1B BRCA2 USP6 LYZ HPSE2 TMTC2 TNFRSF17 PSG3 CGN IGLL1 PTCD3 CCL2 OTUD6B GPR158 TRPV6 CAMK2D RNF216 FCHO2 NAA16
FBL AKR1C4 TBL1Y SUV39H2 SPOPL MAPK9 NLRP7 BLTP1 NCOA6 H4C11 SIM1 NFKBIB SGF29 MYO9A SCML4 KCNA3 SACK1D CCDC107 PCCA MRPL3 MIA2 ECPAS TGFBRAP1 CNTNAP2 S100A8
BCAS3 ADAMTS19 DOCK3 ATRX LRRC69 IKZF3 ASAP1 RALGAPA2 MUC5AC ZBTB26 MED15 SPATA6 PHF11 GSR RRAGB CHIT1 H4C2 DNAAF11 LALBA CD3D CCNT2 RCC1 MAP4K3 ABI2 RASD1
SERINC4 LDAH OLFM3 S100A7A CCL18 ARHGAP32 SRP9 SEPHS1 THOC5 CENPI SYNE2 WDR59 DOCK10 FCGR3B CITED1 POLE SRC TRIM64B NPNT OCRL RAVER1 ARHGAP25 MRPL11 RC3H2 H4C8
PDCD10 CCL3L1 TRIM64 CX3CL1 POU2F1 CLEC5A MORC4 RPS2 HOXC12 SIM2 RBM26 SFN GSE1 FKBP15 ATG2B NTS CAPN9 ZBTB40 MEF2D TMEM161B SNRK VPS39 KRT19 PENK MAFF
DTX4 CCL3L3 TPR TCF4 NUP50 ITGB3BP FGFR2 BMPR1A TFAP2A LRRC15 FOXP1 VPS33B MORN1 MT2A VPS13C MCM8 CEACAM1 TPCN2 DAPK1 TRIT1 FRYL AKAP5 MAMDC2 PDGFB PCOLCE
SOX11 SGSM2 KLRC4 COP1 VIRMA JAG1 TAGAP VPS13A CENPO CTAGE9 AGR2 KIF4A NEDD4L MICALL2 GPAM MKRN1 TRAF5 RGS3 F11R RRAD SCAF1 AUP1 PRKCH PTPRJ FANCA
EXT1 LYRM4 SCMH1 POLR3A H4C5 NFIL3 SIDT1 HAPLN1 NAALADL2 NCKAP5 NUDC CTAGE15 ARHGAP26 TLR8 PGS1 TMEM181 KIF20B SENP7 TANK PYROXD2 INTS6L ERN1 MYO1F SP140L ZNF248
METAP1 CTAGE4 KNTC1 MAPK8 ZEB1 SPG11 SERPINA6 GOLGA3 VPS8 CAPN13 ACOX3 LRCH3 SLX4IP BUB1 COL11A1 MARK2 DPY19L4 ITSN2 PTEN BHLHE40 ZMYM3 TTN RPS24 COMMD10 CYP2R1
ARHGEF6 AHCTF1 SPON1 NDC80 CSF3 UCHL5 UTRN PLEKHH3 TRIM66 SERBP1 RGL1 BOC CD99L2 MED12 SNAPC1 BCL11B ATP9B TTC39B NR4A1 ARID1B TENT5B ADGRA2 NAP1L4 SLPI PTBP2
NUCB1 HAUS6 CDYL2 FASTK PPP1R9A HPCAL1 MS4A4A NEFM CCR8 PIP CREG1 CXCL9 ZNF780B PDZK1 H4C6 DDHD1 CD34 RAET1L SIX1 MECP2 ZC2HC1A IGF1R CCAR1 FCGR3A CDC40
XPA CDK13 HSPG2 LAMA3 RPS4X AMBRA1 INTS3 ANAPC4 PLVAP RCE1 NCAPD2 CCR5 CTAGE8 S100A9 ACTA1 CMC1 TLK1 ULK2 FOCAD IKZF1 TRIM51G AGAP3 FRA10AC1 SLC35H1 LHX1
MED25 AREG WDFY4 PAWR GLS2 VEGFD DNA2 ESCO1 RBBP4 TRMT11 SLC25A13 PPP1R12C CSN1S1 HERC4 RMDN1 LACTB2 GZMK NPC1 GPALPP1 PLCG2 TASL TNFRSF10A CTAGE1 PSG6 KRABD5
DTNB CHD8 ZNF609 THOC2 TRIM49D1 SIX2 MED13L PARP2 UVRAG CCR2 GREB1 SPTAN1 DIP2A MARF1 PSG1 TRAPPC10 CC2D2A MYCBP2 IRF5 NT5C2 CLDN5 LRP2 H4C13 KAT8 DNAJC12
PTPN21 PTPRO STX17 NFIB NLRC5 DLG5 GABBR2 TDP2 AHI1 BABAM2 KIF4B DNAJC4 IYD ABR SFPQ TRIM64C MAP3K7 WWP1 PPIP5K2 GNAQ FBXW7 DOCK8 USP3 RGS5 DENND3
S100A7 PSG8 DOCK9 PI4KA PCGF5 KRT8 ZZEF1 CARD19 POM121 TRIM43B TMEM245 DDI2 CD200R1 CCNL2 YBX1 CXXC4 CPSF7 SLC25A38 CIITA HOXB6 H4C3 RPL22 RAD51B RORA COL2A1
GLYR1 PRKDC UBE4B ZNF879 TBC1D22A TRAPPC2 DOCK5 MELK MPDZ TMEM131L YBX3 NAPB ATXN1 SPC24 FKBP1A CTAG1A EPSTI1 CAMTA1 PRPH WNK4 SMYD3 CDK5RAP2 SELENBP1 TTC21B KPNA4
FIP1L1 DZIP1 PCED1B DSG1 MDN1 NFKBIL1 SCGB3A1 BAMBI NPEPPS LRRC1 DBF4 H4C1 MSN DENND6A DDX60 CEACAM5 F2RL1 TRIM49C MRTFB SELENON ATP6V0D1 SYCE1L TJP1 CELSR2 SEMA3B
MRPL24 SAP18 TICAM1 CTAG1B ZNF831 CCNK TRIM77 RBM47 CHEK2 MTNR1B RAB18 LRP1B UHRF2 ATL2 CCDC93 MED24 NOXA1 CCDC91 MAGI1 CENPF MYBL2 INPP4B NCOR1 XPO7 MTAP
CLEC3A IGLL5 ABCA2 CTSS PCNT GGA1 CFD MBD5 PDZK1P1 ZFAT XYLB INTS2 RERE PPP2R5C GPATCH8 SALL4 MAP2K3 CCR4 KIF16B DROSHA SOCS3 H4C15 IL7R R3HDM2 PARP4
USP25 ABCC1 ELMOD2 DNAJB14 LTN1 RAB3IP ZFP30 RTTN GRIPAP1 SCUBE2 POM121B MTSS1 PICK1 FBXL4 B4GALNT2 PHLDA1 TYK2 ACE2 RBM33 SRP72 FAM91A1 NCAPH H4C12 ZNF169 CCR1
RTEL1 CKAP2 IFNG ELAPOR1 PDE4DIP H2BC5 ITPR1 RASA1 TRIM49 PTPN3 PTPRS TNS3 SCAF8 CXCL2 SPN PTGDR PPP3CB CIT DHX9 ZCCHC4 KLHL17 AGO4 FYN UHMK1 SNX5
CACNA1D BTLA SOS2 BARX2 MAP3K6 SORL1 CHRNE CD52 SLC26A3 FCRL2 POFUT3 CCNG2 TTC3 YAF2 CTSF KLRC1 TCF12 HTT STXBP1 ALG13 STAB1 CARMIL1 NOC3L BOD1L1 PREX1
CNOT2 ABCC5 ARHGAP22 EPHB1 FBLN2 IL6 GCNT2 NCOA7 TIMP1 PHACTR2 PARD3 MDM4 ADAM28 BIRC6 IPO13 CDC27 METTL15P1 TLX1 TRIM49D2 REV3L CXCL3 RXRA MYO1B CCDC88A TMEM65
RBM25 SLC6A6 SNX13 CSNK1E MAEL METTL15 ARHGEF18 EMB RASGRP3 AFF3 NEK2 H4C4 LAX1 ESCO2 GLUD2 PPAT STAMBPL1 ITGA7 CLEC3B CPLANE1 ASAP2 MLLT10 GTF2F1 ANKRD11 SESTD1
ZC3H7A AGL R3HDM1 CENPC SP110 DNMT1 TBL1X DEPDC1 IMMP2L NUP155 CCDC50 PON3 ACAA1 TPTEP2-CSNK1E CBFA2T2 MTMR1 AP3B1 STK4 KMT5A ATP11B PIP4K2A LRIG3 PLK1 TRIM29 ACCS
MDFIC ERCC6L2 UBE2T TRIM49B CDH23 AKR1C3 DNAH14 TNIK PSG4 GDPD1 ULK4 CA11 CERT1 TNPO3 RPL21 DGUOK CAVIN2 TRIM37 PIKFYVE CBARP IKBKB TRIP11 SEC22A GPIHBP1 VPS36
E2F3 PUM3 RAET1G RICTOR SERINC5 CCL3 NMNAT3 FCRL3 CYTH4 ST3GAL1 FAM3C BMP2 ITGAX CPSF6 GLRX5 FAM162B RPL5 NEK4 RASL11A IFT54 ABCA1 PHLDA2 ZSCAN25 TRIM55 TSR1
PRPF19 MLXIP TLR6 CELF2 ADGRL1 ABCA13 CNOT6L NCAN FLNC UBA6 CD69 PLCB4 IZUMO4 SART1 CWF19L1 FRMD4A KRT18 TNFRSF10B VOPP1 RASIP1 NAA25 TMEM131 MAU2 FASTKD3 HMGXB3
ZNF880 THBD FKBP1C MTRF1L MKRN4P GSTM5 ADIPOR2 KDM4C CEMIP2 CXCL1 SOX17 RAET1E TYRP1 POLA1 MALT1 SMC5 MYBL1 AACS DICER1 CEACAM6 TNFRSF10D MEI1 RPS6KA3 ANKRD13C EFEMP2
PSG7 H4C9 RO60 KIAA1217 FCRL1 ABCA5 SERGEF WDFY2 MT1X PRR14L CTIF GTSE1 PLEKHG4 CCDC66 PSTPIP2 CTAGE6 UBR4 USP32 HSPB1 SYNE1 NR2C2 TRAPPC12 PLK3 CYB5R4 MLX
NMD3 TLR7 AKR1C2 HEATR5A SKAP1 CDC14A MS4A4E POM121C NUP93 ZFAND6 TNRC6A
